7alpha-hydroxycholest-4-en-3-one 12alpha-hydroxylase activity (GO:0033778)
Homo sapiens, miEAA, GO Annotations indirect mature

microRNAs (28):
- hsa-miR-10a-5p
- hsa-miR-1827
- hsa-miR-1910-3p
- hsa-miR-219b-3p
- hsa-miR-2467-3p
- hsa-miR-302a-5p
- hsa-miR-302f
- hsa-miR-3612
- hsa-miR-422a
- hsa-miR-4468
- hsa-miR-455-3p
- hsa-miR-4649-3p
- hsa-miR-4695-5p
- hsa-miR-4720-3p
- hsa-miR-4722-5p
- hsa-miR-4756-3p
- hsa-miR-4768-3p
- hsa-miR-4804-3p
- hsa-miR-6499-3p
- hsa-miR-650
- hsa-miR-6511a-5p
- hsa-miR-6516-5p
- hsa-miR-665
- hsa-miR-6771-3p
- hsa-miR-6808-5p
- hsa-miR-6840-3p
- hsa-miR-6893-5p
- hsa-miR-940
